Organism: Mus musculus
Source: Mouse Genome Informatics, Mammalian Phenotype annotations of single-gene genotypes

Genes whose perturbation gives this phenotype (1):
- Trps1 (transcriptional repressor GATA binding 1): Trps1<tm1.1Shiv>/Trps1<+> PMID:12446778

Phenotype: arched palate
abnormally concaved shape to the roof of the oral cavity
Identifier: MP:0003761
Parent terms: is a abnormal palate morphology
